Organism: Homo sapiens
Source: Probes & Drugs

Targets (4):
- ITGA2B (integrin subunit alpha 2b): biochemical pActivity 5.77
- ITGAV (integrin subunit alpha V): biochemical pActivity 6.23
- ITGB3 (integrin subunit beta 3): biochemical pActivity 6.23
- ITGB5 (integrin subunit beta 5): biochemical pActivity 7.66

Compound: PD082201
